Organism: Mus musculus
Source: Alliance of Genome Resources disease annotations
Evidence codes: IEA electronic annotation; TAS traceable author statement

Associated genes (2):
- Ergic1 (endoplasmic reticulum-golgi intermediate compartment 1): implicated via orthology, IEA based on ERGIC1 (Hsa)
- pma (peroneal muscular atrophy): implicated, TAS (pma) PMID:3948960

Disease: neurogenic-type arthrogryposis multiplex congenita-2
An arthrogryposis multiplex congenita that is characterized by congenital contractures at the elbows and knees, myopathy, absence of muscle spindles, congenital heart disease and spinal motor neuron depletion, and has material basis in autosomal recessive inheritance of homozygous mutation in the endoplasmic reticulum-golgi intermediate compartment protein 1 gene (ERGIC1) on chromosome region 5q35.
Identifier: DOID:0090124
Synonyms: AMC2; AMCN; AMC, neurogenic type; arthrogryposis multiplex congenita neurogenic type; neurogenic arthrogryposis multiplex congenita; neurogenic arthrogryposis multiplex congenita 2
Parent terms: is a arthrogryposis multiplex congenita
